congenital muscular dystrophy-dystroglycanopathy type A7
Rattus norvegicus, Rat Genome Database disease ontology annotations

A congenital muscular dystrophy-dystroglycanopathy type A that has material basis in homozygous or compound heterozygous mutation in ISPD on 7p21.2-p21.1.

Identifier: DOID:0111234
Synonyms: congenital muscular dystrophy-dystroglycanopathy A7; congenital muscular dystrophy-dystroglycanopathy with brain and eye anomalies, type A7; MDDGA7; muscular dystrophy-dystroglycanopathy (congenital with brain and eye anomalies), type A, 7; Walker-Warburg syndrome or muscle-eye-brain disease, ISPD-related
Parent terms: is a congenital muscular dystrophy-dystroglycanopathy type A
Evidence codes: ISO sequence orthology

Genes annotated directly (1):
- Crppa (CDP-L-ribitol pyrophosphorylase A): ISO from OMIM; ISO from ClinVar PMID:16199547
